# polysaccharide biosynthetic process (GO:0000271)

Organism: Mus musculus
Source: miEAA, GO Annotations indirect mature

microRNAs (11):
mmu-miR-149-5p, mmu-miR-24-3p, mmu-miR-7b-5p, mmu-miR-136-5p, mmu-miR-15a-5p, mmu-miR-297a-5p, mmu-let-7b-5p, mmu-miR-9-5p, mmu-miR-340-5p, mmu-miR-190a-5p, mmu-miR-223-3p
